# MPS III B

Organism: Homo sapiens
Source: DisGeNET, all sources
Class: Disease or Syndrome

Score 0.3 or more (4):
NAGLU, SGSH, GNS, HGSNAT

Score below 0.1, mostly text-mined (9):
IDUA, IGF2, RPS27, SCN7A, SYP, TTK, NAGPA, NBAS, MPEG1

UMLS: C0086648
